# PMC8448767-41389 2021 351 MOESM1 ESM.xlsx-Table S1 ERBB2-associated AREs-Symbol ERBB2

Organism: Homo sapiens
Source: Enrichr library Rummagene kinases
Set type: gene sets mined from supplementary tables of open-access papers
Resource: https://rummagene.com/

Genes (158):
ZBTB10 ELK1 CDYL2 MCCC2 CCDC125 BBS1 TPD52 KCTD5 TANC2 TRIM59 GRB2 PTPN1 KMO ZIC2 NEK2 TRIM11 KIF16B KPNA1 ENTPD7 B4GALT3 COL10A1 ESM1 G3BP2 SOCS7 ABCA12
CCND3 CHRNA1 LMX1B MGAT4A CACNB3 EME1 DNAJA4 SLC12A8 PCLAF SSR1 NIPA1 EDN2 PRR15 SOX11 CRACD DIP2B GALNT7 GNPNAT1 TBC1D20 CDC6 DLG3 MACO1 CORIN MAGED1 UBQLN1
IRF6 NKX3-2 COL8A1 CDH11 IGF1R SRXN1 ADIPOR2 PTPN14 ZMYND19 CORO2A COL3A1 TAP1 SALL4 COL5A2 SCAMP3 FOXA1 IDH2 KIF26B F2R SLC2A1 CEACAM21 PHF8 IDE PLEKHA6 CCNE2
CHML EPSTI1 MARVELD2 INHBA PLEKHA8P1 PRC1 MMP13 CHD6 SLC37A1 PANK3 IGSF8 DCAF17 COL12A1 CDK12 PRRC1 DRC10 SLC16A14 PLAUR RABIF TNFSF13B IYD OAS2 AVL9 MSI2 RNF152
DERL1 THBS1 ARHGAP32 LRFN2 SPATA13 PAX9 GPD2 ITCH CCND1 PLEKHA8 LRATD2 THBS2 GOLGA3 SLC2A10 CMBL SHCBP1 CENPE AHCYL2 BRD3 GRM8 GSK3B HPSE PCYT1A WNT2 NACC2
MRPL47 NOX4 HOXC11 CD2AP NCAPG RPN2 CCN4 EDEM1 ENAH PCDH17 NPTX2 CDCP1 MIA3 ONECUT2 CENPA PLAU SRD5A3 BRI3BP FN1 BPTF IFIT2 ERCC4 LPCAT1 GXYLT1 ST3GAL1
CNTNAP2 PGK1 CSNK1G1 HOXC10 GSTCD VEGFA EAF1 NPNT

Study: PMC8448767
